Organism: Homo sapiens
Source: GenCC gene-disease validity submissions

Genes (1):
- LYN (LYN proto-oncogene, Src family tyrosine kinase): moderate (autosomal dominant, Ambry Genetics); strong (autosomal dominant, Labcorp Genetics (formerly Invitae)) PMID:7585947 PMID:28750028; strong (autosomal dominant, PanelApp Australia) PMID:36122175 PMID:36932076

Disease: autoinflammatory disease, systemic, with vasculitis
Identifier: MONDO:0957271
